Compound: OCINAPLON
Species: Homo sapiens
Database: DGIdb

Targets (19):
- GABRR1 (gamma-aminobutyric acid type A receptor subunit rho1): TdgClinicalTrial
- GABRR3 (gamma-aminobutyric acid type A receptor subunit rho3): TdgClinicalTrial
- GABRP (gamma-aminobutyric acid type A receptor subunit pi): TdgClinicalTrial
- GABRE (gamma-aminobutyric acid type A receptor subunit epsilon): TdgClinicalTrial
- GABRD (gamma-aminobutyric acid type A receptor subunit delta): TdgClinicalTrial
- GABRG3 (gamma-aminobutyric acid type A receptor subunit gamma3): TdgClinicalTrial
- GABRA3 (gamma-aminobutyric acid type A receptor subunit alpha3): modulator; GuideToPharmacology, TdgClinicalTrial
- GABRG1 (gamma-aminobutyric acid type A receptor subunit gamma1): TdgClinicalTrial
- GABRA6 (gamma-aminobutyric acid type A receptor subunit alpha6): TdgClinicalTrial
- GABRA2 (gamma-aminobutyric acid type A receptor subunit alpha2): modulator; GuideToPharmacology, TdgClinicalTrial
- GABRQ (gamma-aminobutyric acid type A receptor subunit theta): TdgClinicalTrial
- GABRB2 (gamma-aminobutyric acid type A receptor subunit beta2): TdgClinicalTrial
- GABRB3 (gamma-aminobutyric acid type A receptor subunit beta3): TdgClinicalTrial
- GABRB1 (gamma-aminobutyric acid type A receptor subunit beta1): TdgClinicalTrial
- GABRA4 (gamma-aminobutyric acid type A receptor subunit alpha4): TdgClinicalTrial
- GABRA5 (gamma-aminobutyric acid type A receptor subunit alpha5): modulator; GuideToPharmacology, TdgClinicalTrial
- GABRR2 (gamma-aminobutyric acid type A receptor subunit rho2): TdgClinicalTrial
- GABRG2 (gamma-aminobutyric acid type A receptor subunit gamma2): TdgClinicalTrial
- GABRA1 (gamma-aminobutyric acid type A receptor subunit alpha1): modulator; GuideToPharmacology, TdgClinicalTrial
